# Oligodendrocytes, Brain

Organism: Homo sapiens
Source: singleCellBase
Tissue: Brain

Markers, PMID 30046099 (1):
- SOX6 (SRY-box transcription factor 6)

Markers, PMID 31619793 (4):
OLIG1, PDGFRA, CSPG4, OLIG2

Markers, PMID 31619793 (3):
S100B, MBP, MOG

Markers, PMID 28757360 (2):
CD44, S100A10

Markers, PMID 30046099 (1):
- PLP1 (proteolipid protein 1)

Markers, PMID 30747918 (12):
- CA10 (carbonic anhydrase 10 (inactive))
- HIF3A (hypoxia inducible factor 3 subunit alpha)
- ITPR2 (inositol 1,4,5-trisphosphate receptor type 2)
- LHFPL3 (LHFPL tetraspan subfamily member 3)
- MEGF11 (multiple EGF like domains 11)
- NXPH1 (neurexophilin 1)
- PCDH15 (protocadherin related 15)
- PDGFRA (platelet derived growth factor receptor alpha)
- PTPRZ1 (protein tyrosine phosphatase receptor type Z1)
- SNTG1 (syntrophin gamma 1)
- SOX6 (SRY-box transcription factor 6)
- VCAN (versican)

Markers, PMID 30747918 (10):
CHRM5, CNP, DYSF, LINC01608, MAG, MOBP, PLEKHG3, PLP1, RYR2, ST18

Markers, PMID 30747918 (12):
- ELL2 (elongation factor for RNA polymerase II 2)
- DOCK8 (dedicator of cytokinesis 8)
- APOE (apolipoprotein E)
- APBB1IP (amyloid beta precursor protein binding family B member 1 interacting protein)
- CD74 (CD74 molecule)
- ARHGAP24 (Rho GTPase activating protein 24)
- LRMDA (leucine rich melanocyte differentiation associated)
- MEF2C (myocyte enhancer factor 2C)
- PLXDC2 (plexin domain containing 2)
- C3 (complement C3)
- PTPRC (protein tyrosine phosphatase receptor type C)
- HLA.DRA

Markers, PMID 30747918 (8):
- FAM13C (family with sequence similarity 13 member C)
- RBFOX1 (RNA binding fox-1 homolog 1)
- FBXO32 (F-box protein 32)
- RASGRF1 (Ras protein specific guanine nucleotide releasing factor 1)
- PDE1A (phosphodiesterase 1A)
- PLEKHG1 (pleckstrin homology and RhoGEF domain containing G1)
- AFF3 (ALF transcription elongation factor 3)
- MYO1D (myosin ID)

Markers, PMID 30747918 (2):
CDH19 HSPA1A

Markers, PMID 30747918 (1):
TPPP

Markers, PMID 30747918 (1):
- LINC01608 (long independently transcribed non-coding RNA 1608)

Markers, PMID 30747918 (4):
- GJB1 (gap junction protein beta 1)
- KLK6 (kallikrein related peptidase 6)
- TNFRSF21 (TNF receptor superfamily member 21)
- TUBB2B (tubulin beta 2B class IIb)

Markers, PMID 30747918 (7):
CNDP1 COL4A5 EFHD1 LINC00844 LIPA LPAR1 OPALIN

Markers, PMID 31042697 (1):
VCAN

Markers, PMID 31042697 (1):
- VCAN (versican)

Markers, PMID 31042697 (3):
- MBP (myelin basic protein)
- MOBP (myelin associated oligodendrocyte basic protein)
- PLP1 (proteolipid protein 1)

Markers, PMID 31042697 (3):
- MBP (myelin basic protein)
- MOBP (myelin associated oligodendrocyte basic protein)
- PLP1 (proteolipid protein 1)

Markers, PMID 31316211 (1):
- PDGFRA (platelet derived growth factor receptor alpha)

Markers, PMID 31316211 (1):
- PLP1 (proteolipid protein 1)

Markers, PMID 31327527 (6):
- TF (transferrin)
- CLDN11 (claudin 11)
- MBP (myelin basic protein)
- MOG (myelin oligodendrocyte glycoprotein)
- PLP1 (proteolipid protein 1)
- MAG (myelin associated glycoprotein)

Markers, PMID 31399126 (9):
ENPP2 PLP1 TF SCD ERMN CNDP1 UGT8 MBP MOBP

Markers, PMID 31554641 (4):
- SOX10 (SRY-box transcription factor 10)
- MAG (myelin associated glycoprotein)
- PLP1 (proteolipid protein 1)
- OLIG2 (oligodendrocyte transcription factor 2)

Markers, PMID 31659342 (2):
MBP, PLP1

Markers, PMID 31659342 (2):
MBP, PLP1

Markers, PMID 32070434 (23):
- GPR37L1 (G protein-coupled receptor 37 like 1)
- SMOC1 (SPARC related modular calcium binding 1)
- TNR (tenascin R)
- MARCKS (myristoylated alanine rich protein kinase C substrate)
- VCAN (versican)
- ITM2C (integral membrane protein 2C)
- OLIG2 (oligodendrocyte transcription factor 2)
- PTPRZ1 (protein tyrosine phosphatase receptor type Z1)
- GRIA2 (glutamate ionotropic receptor AMPA type subunit 2)
- SCD5 (stearoyl-CoA desaturase 5)
- PTN (pleiotrophin)
- NOVA1 (NOVA alternative splicing regulator 1)
- SCRG1 (stimulator of chondrogenesis 1)
- OLIG1 (oligodendrocyte transcription factor 1)
- LRRC4C (leucine rich repeat containing 4C)
- RAMP1 (receptor activity modifying protein 1)
- PLLP (plasmolipin)
- HTRA1 (HtrA serine peptidase 1)
- MARCKSL1 (MARCKS like 1)
- FXYD6 (FXYD domain containing ion transport regulator 6)
- PLEKHH2 (pleckstrin homology, MyTH4 and FERM domain containing H2)
- APOD (apolipoprotein D)
- BCAN (brevican)

Markers, PMID 32070434 (23):
APOD OLIG2 SCD5 LRRC4C GPR37L1 PLLP BCAN HTRA1 SMOC1 OLIG1 TNR PTN FXYD6 GRIA2 SCRG1 VCAN ITM2C NOVA1 MARCKS MARCKSL1 RAMP1 PLEKHH2 PTPRZ1

Markers, PMID 32070434 (34):
TMEM144, PLP1, MAP7, SLC44A1, PIP4K2A, LAMP2, SLC12A2, PTMA, CLDND1, TF, MBP, TTLL7, ABCA2, SCD, CNP, QDPR, DOCK5, CA2, HAPLN2, AMER2, MID1IP1, CNTN2, PCDH9, MOBP, MAG,
SOX2-OT, GPM6B, EVI2A, APLP1, TMEM120, MIR219A2, LINC00844, CRYAB, CLDN11

Markers, PMID 32070434 (34):
- PTMA (prothymosin alpha)
- EVI2A (ecotropic viral integration site 2A)
- CLDN11 (claudin 11)
- SLC44A1 (solute carrier family 44 member 1)
- MAP7 (microtubule associated protein 7)
- APLP1 (amyloid beta precursor like protein 1)
- PIP4K2A (phosphatidylinositol-5-phosphate 4-kinase type 2 alpha)
- CA2 (carbonic anhydrase 2)
- ABCA2 (ATP binding cassette subfamily A member 2)
- TMEM120
- TTLL7 (tubulin tyrosine ligase like 7)
- MOBP (myelin associated oligodendrocyte basic protein)
- LAMP2 (lysosome associated membrane protein 2)
- QDPR (quinoid dihydropteridine reductase)
- CNP (2',3'-cyclic nucleotide 3' phosphodiesterase)
- CNTN2 (contactin 2)
- CRYAB (crystallin alpha B)
- DOCK5 (dedicator of cytokinesis 5)
- MBP (myelin basic protein)
- MID1IP1 (MID1 interacting protein 1)
- TMEM144 (transmembrane protein 144)
- MAG (myelin associated glycoprotein)
- GPM6B (glycoprotein M6B)
- MIR219A2 (microRNA 219a-2)
- SOX2-OT (SOX2 overlapping transcript)
- AMER2 (APC membrane recruitment protein 2)
- LINC00844 (long independently transcribed non-coding RNA 844)
- TF (transferrin)
- PLP1 (proteolipid protein 1)
- SLC12A2 (solute carrier family 12 member 2)
- PCDH9 (protocadherin 9)
- HAPLN2 (hyaluronan and proteoglycan link protein 2)
- SCD (stearoyl-CoA desaturase)
- CLDND1 (claudin domain containing 1)

Markers, PMID 32142123 (3):
PDGFRA, VCAN, PCDH15

Markers, PMID 32253265 (2):
OLIG1, OLIG2

Markers, PMID 31901251 (1):
- VGF (VGF nerve growth factor inducible)

Markers, PMID 32303588 (1):
- OLIG1 (oligodendrocyte transcription factor 1)

Markers, PMID 32424074 (22):
TAC1, GPR17, COL9A1, PDGFRA, MOBP, MOG, VCAN, PCP4, SLC17A7, DSCAM, CSPG4, BCAN, MBP, SMOC1, GPNMB, SDC3, FERMT1, APOD, TIAM1, PTPRZ1, GAD1, NEU4

Markers, PMID 32424074 (22):
- SPP1 (secreted phosphoprotein 1)
- CLDND1 (claudin domain containing 1)
- DBNDD2 (dysbindin domain containing 2)
- PLP1 (proteolipid protein 1)
- TIAM1 (TIAM Rac1 associated GEF 1)
- TMEM144 (transmembrane protein 144)
- PPP1R14A (protein phosphatase 1 regulatory inhibitor subunit 14A)
- GAD2 (glutamate decarboxylase 2)
- APOD (apolipoprotein D)
- CNP (2',3'-cyclic nucleotide 3' phosphodiesterase)
- CLDN11 (claudin 11)
- MAG (myelin associated glycoprotein)
- PCP4 (Purkinje cell protein 4)
- MOG (myelin oligodendrocyte glycoprotein)
- NEUROD1 (neuronal differentiation 1)
- CNTN2 (contactin 2)
- QDPR (quinoid dihydropteridine reductase)
- TF (transferrin)
- RELN (reelin)
- SLC17A7 (solute carrier family 17 member 7)
- MBP (myelin basic protein)
- MOBP (myelin associated oligodendrocyte basic protein)

Markers, PMID 32679030 (6):
OLIG1, SOX10S100B, APOD, NKX2-2, OLIG2, PDGFRA

Markers, PMID 32702314 (4):
- PLP1 (proteolipid protein 1)
- ERMN (ermin)
- MAL (mal, T cell differentiation protein (MAL blood group))
- MOBP (myelin associated oligodendrocyte basic protein)

Markers, PMID 32961131 (3):
- PDGFRA (platelet derived growth factor receptor alpha)
- PMP2 (peripheral myelin protein 2)
- SOX10 (SRY-box transcription factor 10)

Markers, PMID 32989152 (3):
ST18, MBP, PLP1

Markers, PMID 33298176 (2):
- MEGF11 (multiple EGF like domains 11)
- PCDH15 (protocadherin related 15)

Markers, PMID 33298176 (3):
- MBP (myelin basic protein)
- MOBP (myelin associated oligodendrocyte basic protein)
- PLP1 (proteolipid protein 1)

Subtypes: Oligodendrocyte precursors; Oligodendrocyte progenitors; Maturing oligodendrocytes; OPCs; COPs; ImOLG; Oligo1; Oligo2; Oligo3; Oligo4; Oligo5; Oligo6; Oligodendroglial lineage; Oligodendroglial precursors; Mature oligodendrocytes
Papers: Induction of myelinating oligodendrocytes in Human cortical spheroids | Organoid single-cell genomic atlas uncoversHuman-specific features of brain development | Fusion of Regionally Specified hPSC-Derived Organoids Models Human Brain Development and Interneuron Migration | Altered human oligodendrocyte heterogeneity in multiple sclerosis | Single-cell transcriptomic analysis of Alzheimer's disease
